Gene list: Oculocutaneous albinism type 2
Species: Homo sapiens
Database: Enrichr library Rare Diseases AutoRIF ARCHS4 Predictions
Set type: genes associated with a disease
Resource: https://amp.pharm.mssm.edu/geneshot/

Genes (200):
ABCB5, ABCD1, ABR, AGAP3, AKT1, ALDOA, ALYREF, AMDHD2, ANAPC2, ANKRD52, ANXA5, AP3D1, APOE, ARFGAP1, ARFGEF2, ARHGEF11, ASAH1, ASXL1, ATAD3A, ATP1A1, ATXN2L, AVPI1, BACE2, BAG6, BIRC7,
BLTP2, C10orf90, CABLES1, CAD, CCAR2, CDK2, CENPB, CHERP, CIT, CLCN7, CLPTM1, CLUH, CMTR1, CTNNB1, DCT, DHX37, DHX38, DOT1L, DUS1L, E2F1, EIF3B, EIF4G1, ERF, ESPL1, EXOC3,
FAM167B, FARP2, FMN1, FOXK2, FOXM1, GANAB, GAPDHS, GAS7, GBA1, GCN1, GIT1, GLMP, GPAT4, GPI, GPR143, GPR161, GPS1, GSTP1, GTF3C1, HCFC1, HIRA, HMG20B, HMGXB3, HNRNPL, HNRNPUL1,
HTT, HUWE1, INCENP, INTS1, IQGAP3, ITPKB, KCNAB2, KDM5C, KHSRP, KIAA0930, KIFC1, LMNB2, LONP1, LRRC59, LZTS1, MAFG, MAGEC1, MAZ, MED15, MFSD12, MITF, MLANA, MMP17, MTMR2, MTOR,
MYBBP1A, MYO5A, MYO9B, NAGLU, NARS2, NCAPD2, NEURL4, NOC2L, NOP9, NPC1, NPLOC4, NQO1, NT5DC3, NUP188, NUP98, OCA2, OSGIN1, OSTM1, PCNX3, PES1, PHACTR1, PHF19, PHRF1, PI4K2A, PI4KA,
PIR, PLEKHM2, PLOD3, PMEL, POM121, PPARGC1A, PRAME, PRKCSH, PRPF19, PRPF8, PRRC2A, PTBP1, PTPN23, RAB35, RAI1, RANGAP1, REXO1, RNF40, ROPN1B, RPTOR, RTEL1, SBF1, SCAF1, SCARB1, SENP3,
SETD1A, SGK1, SIRPA, SLC16A6, SLC18B1, SLC1A4, SLC23A2, SLC24A5, SLC35F2, SLC39A7, SLC3A2, SLC45A2, SLC4A2, SMG5, SMPD4, SND1, SORT1, SOX10, SPAG5, SRCAP, SRRT, ST3GAL4, ST6GALNAC2, STIP1, SUPT6H,
TAOK2, TBC1D16, TBC1D7, TDRD12, TEKTIP1, TFAP2A, THOP1, TPX2, TRIM28, TRPM1, TRRAP, TTYH3, TYR, TYRP1, U2AF2, UAP1L1, UBR4, UPF1, URB1, USP19, VARS1, VAT1, WDR81, XAB2, ZC3H7B
